# pharyngeal arch

Organism: Danio rerio
Source: FishEnrichr library Phenotype GeneRIF Predicted zscore
Set type: genes predicted for the term from their co-expression with genes already linked to it

Genes (95):
col4a5, nr2f1a, mdka, hmcn2, sparc, tbx20, thbs4b, egfl6, kcnh6a, sp9, bmp10, zeb1b, rnf207b, smad1, epha4a, bhlha9, col1a1b, popdc2, cdo1, flncb, sfrp5, frem3, ntn2, efemp2a, itgb1a,
gpib, mcamb, sulf1, fzd2, cmlc1, lfng, nanos1, tnnt2a, gli2a, gas6, lrrc39, gata5, fbn3, vclb, myo18aa, sox9a, col4a6, mmp14a, wnt2, frem2a, actc2, creb3l2, meis1b, wls, cdon,
myh10, nppa, col18a1a, yap1, mef2ca, mylk3, s1pr1, vwa2, angptl2b, hspb7, col1a1a, notch3, dla, hspb11, six1b, vdac2, ppp2r3a, dusp6, cav3, cdh2, rock2a, fgfr2, atoh8, srgap2, dtnba,
wnt3, tgfb3, myo18ab, and1, unc45b, nppb, loxa, jam3b, slit3, nog2, plod1a, lama5, col12a1b, alcama, sox4a, smyd1b, cav1, mmp2, boc, msrb3
